ABprpaaaaa
Caenorhabditis elegans, WormBase anatomy annotations

embryonic cell

Identifier: WBbt:0006027
Parent terms: is a embryonic cell

Genes expressed here (10):
- myrf-2 (Myelin regulatory factor homolog 2, N-terminal): WBPaper00040986
- nhr-2 (Nuclear hormone receptor family member nhr-2): uncertain, WBPaper00002779
- hcp-3 (Histone H3-like centromeric protein hcp-3): uncertain, WBPaper00005281
- ten-1 (EGF-like domain-containing protein;Teneurin-1;Tox-GHH domain-containing protein): WBPaper00025239
- F21D5.9 (C2H2-type domain-containing protein): WBPaper00040986 | enriched, WBPaper00061340
- egl-18 (Putative transcription factor egl-18): WBPaper00004833
- elt-6 (Transcription factor elt-6): WBPaper00004833
- hlh-16 (BHLH domain-containing protein): WBPaper00040986 | enriched, WBPaper00061340
- R144.3 (C2H2-type domain-containing protein): WBPaper00040986
- cdc-5L (Cell division cycle 5-like protein): WBPaper00040986

Genes expressed here: enriched, WBPaper00061340 (296):
acr-17 adah-1 algn-2 arp-6 asp-4 ate-1 atz-1 B0228.1 B0285.3 bath-38 ben-1 bmk-1 bra-1 brd-1 bub-1 bud-31 C03C10.5 C03D6.9 C06E1.1 C08F1.10 C08F1.11 C08F1.6 C12D5.4 C24H12.1 C35D10.7
C35E7.5 C36B1.14 C39B5.2 C39D10.5 C40A11.2 C40A11.4 C40A11.6 C42D4.18 C43D7.8 C50F2.1 C50F4.6 cacn-1 cav-1 ccep-135 cdk-1 cdk-8 cec-3 cec-5 ced-4 ced-8 ceh-37 ceh-43 ces-1 cest-29 cfz-2
chaf-1 clec-144 cnt-2 cpf-1 crim-1 csa-1 ctf-18 cutl-18 cutl-20 cutl-29 cya-1 cyb-1 cyb-3 cyk-4 D2030.11 dct-1 div-1 drsh-1 duxl-1 dxbp-1 ect-2 EEED8.15 efhd-1 egl-27 egl-46
ekl-4 epc-1 epg-7 exo-3 F10D11.2 F15A4.2 F20C5.6 F21D9.11 F22E5.20 F26F4.8 F28H1.1 F34D6.1 F36H5.13 F36H5.4 F38B6.6 F39F10.4 F40D4.17 F40G9.15 F40G9.5 F40G9.6 F45E4.6 F47H4.2 F52E10.4 F53H1.4 F54E7.9
F55C9.15 F56A8.3 F56A8.4 F56A8.5 F59F5.5 fbxa-103 fbxb-10 fbxb-100 fbxb-13 fbxb-18 fbxb-37 fbxb-40 fbxb-41 fbxb-45 fbxb-63 fbxb-65 fbxb-66 fbxb-7 fbxb-70 fbxb-71 fbxb-77 fbxb-78 fbxb-8 fbxc-25 fbxc-36
fbxc-40 fbxc-51 fbxc-52 fbxc-53 fezf-1 fkh-2 flh-1 flh-3 fnci-1 fsn-1 fzy-1 gcna-1 gfl-1 gmn-1 H06I04.5 H20J04.6 ham-1 hcp-4 hil-2 hil-3 him-1 his-24 his-72 hmg-1.1 hmg-1.2
hosl-1 hpl-2 hrpa-1 hst-2 htz-1 ify-1 igcm-1 JC8.4 JC8.7 jmjd-3.2 K02B12.2 K07A1.15 K09E9.3 kbp-2 kbp-4 kgb-2 kin-34 knl-2 lat-1 lelo-3 let-418 lin-54 lron-11 lsm-5 ltah-1.2
M01D1.12 mam-4 mat-3 mdf-2 met-1 mis-12 mix-1 ncbp-2 ngn-1 npp-4 nssp-81 nurf-1 pab-2 pafo-1 pcaf-1 phf-5 pif-1 pir-2 plk-1 pmk-1 pole-2 polk-1 ppm-1.G pqn-48 pqn-65
prp-3 pup-2 R04E5.9 R05D3.8 R06C7.6 R166.3 rab-3 rabr-1 rba-1 ric-8 rnr-2 rsa-2 sap-49 sas-5 set-1 sft-1 sfxn-2 sgo-1 skr-19 skr-20 skr-21 smc-4 smu-2 snr-3 snt-2
sptf-1 sto-1 suf-1 sup-26 swsn-9 syd-9 sydn-1 T02E9.5 T04D1.2 T04H1.5 T05A7.3 T05H10.4 T05H4.11 T16A1.10 T22B7.4 T24B8.3 T25E12.6 T27A1.2 T28A11.22 T28B8.1 T28C6.10 tads-1 tag-52 tam-1 tass-1
tcl-2 thk-1 tmed-13 trt-1 ttx-1 uev-3 unc-33 unc-84 unk-1 vab-3 W03F9.2 W04A8.1 W04A8.3 W04H10.6 W09H1.4 W10D9.1 Y17G9B.11 Y17G9B.2 Y27F2A.8 Y34D9A.3 Y37E11AL.3 Y39G10AR.9 Y39G8B.2 Y41D4A.3 Y43F8B.2
Y45G5AM.5 Y45G5AM.7 Y46G5A.7 Y46G5A.8 Y46H3C.5 Y47D3A.1 Y47G6A.31 Y49A10A.2 Y51H7C.15 Y53F4B.43 Y71F9AL.6 Y71F9AL.7 Y75B8A.18 Y75B8A.44 Y82E9BL.18 Y82E9BR.17 Y94H6A.3 zen-4 ZK1127.3 ZK1248.19 zyg-1
